Organism: Homo sapiens
Source: Enrichr library lncHUB lncRNA Co-Expression
Set type: genes whose expression correlates most with the named gene across public RNA-seq samples
Resource: https://amp.pharm.mssm.edu/lnchub/

Genes (100):
- ACE2 (angiotensin converting enzyme 2)
- ARHGAP15 (Rho GTPase activating protein 15)
- HCRTR2 (hypocretin receptor 2)
- BEST4 (bestrophin 4)
- TFDP3 (transcription factor Dp family member 3)
- THSD7B (thrombospondin type 1 domain containing 7B)
- GP1BB (glycoprotein Ib platelet subunit beta)
- AFAP1L2 (actin filament associated protein 1 like 2)
- IZUMO1R (IZUMO1 receptor, JUNO)
- ZNF836 (zinc finger protein 836)
- TBX1 (T-box transcription factor 1)
- FOXN1 (forkhead box N1)
- MAP3K15 (mitogen-activated protein kinase kinase kinase 15)
- OR5I1 (olfactory receptor family 5 subfamily I member 1)
- TBX22 (T-box transcription factor 22)
- OTOP2 (otopetrin 2)
- GSTA3 (glutathione S-transferase alpha 3)
- PLEKHJ1 (pleckstrin homology domain containing J1)
- CA7 (carbonic anhydrase 7)
- C14orf93 (chromosome 14 open reading frame 93)
- EPB41L4B (erythrocyte membrane protein band 4.1 like 4B)
- CCDC8 (coiled-coil domain containing 8 subunit of 3M complex)
- MS4A12 (membrane spanning 4-domains A12)
- IQCM (IQ motif containing M)
- C1QTNF12 (C1q and TNF related 12)
- SLC26A2 (solute carrier family 26 member 2)
- DPY19L2 (dpy-19 like 2)
- PEF1 (penta-EF-hand domain containing 1)
- NKX2-4 (NK2 homeobox 4)
- ITM2C (integral membrane protein 2C)
- FCN2 (ficolin 2)
- DBP (D-box binding PAR bZIP transcription factor)
- MEIG1 (meiosis/spermiogenesis associated 1)
- CYP11A1 (cytochrome P450 family 11 subfamily A member 1)
- MIGA2 (mitoguardin 2)
- TMEM236 (transmembrane protein 236)
- STOX1 (storkhead box 1)
- ZSCAN4 (zinc finger and SCAN domain containing 4)
- ISCA2 (iron-sulfur cluster assembly 2)
- NTF4 (neurotrophin 4)
- ING2 (inhibitor of growth family member 2)
- PNMA8B (PNMA family member 8B)
- ZBED2 (zinc finger BED-type containing 2)
- RNASE11 (ribonuclease A family member 11 (inactive))
- SMIM1 (small integral membrane protein 1 (Vel blood group))
- PRSS16 (serine protease 16)
- NR3C2 (nuclear receptor subfamily 3 group C member 2)
- SLC26A3 (solute carrier family 26 member 3)
- TMEM275 (transmembrane protein 275)
- CHP2 (calcineurin like EF-hand protein 2)
- PIGZ (phosphatidylinositol glycan anchor biosynthesis class Z (Gwada blood group))
- ARMCX2 (armadillo repeat containing X-linked 2)
- SCRT2 (scratch family transcriptional repressor 2)
- GPA33 (glycoprotein A33)
- NXPE4 (neurexophilin and PC-esterase domain family member 4)
- SH2D6 (SH2 domain containing 6)
- NXPE1 (neurexophilin and PC-esterase domain family member 1)
- OR2V1 (olfactory receptor family 2 subfamily V member 1)
- SYF2 (SYF2 pre-mRNA splicing factor)
- TRPM6 (transient receptor potential cation channel subfamily M member 6)
- CCDC3 (coiled-coil domain containing 3)
- OR8I2 (olfactory receptor family 8 subfamily I member 2)
- C22orf31 (chromosome 22 open reading frame 31)
- ZNRF1 (zinc and ring finger 1)
- SLC46A1 (solute carrier family 46 member 1)
- FRMD1 (FERM domain containing 1)
- ZG16 (zymogen granule protein 16)
- PRDM5 (PR/SET domain 5)
- PPP2R1A (protein phosphatase 2 scaffold subunit Aalpha)
- CACNA1I (calcium voltage-gated channel subunit alpha1 I)
- ZNF219 (zinc finger protein 219)
- GAS6 (growth arrest specific 6)
- TMIGD1 (transmembrane and immunoglobulin domain containing 1)
- AQP8 (aquaporin 8)
- FCGBP (Fc gamma binding protein)
- BEST2 (bestrophin 2)
- PAX1 (paired box 1)
- PIK3IP1 (phosphoinositide-3-kinase interacting protein 1)
- PLTP (phospholipid transfer protein)
- PRPS2 (phosphoribosyl pyrophosphate synthetase 2)
- LYPD8 (LY6/PLAUR domain containing 8)
- ANKK1 (ankyrin repeat and kinase domain containing 1)
- PRDX5 (peroxiredoxin 5)
- CHRM4 (cholinergic receptor muscarinic 4)
- GUCA2A (guanylate cyclase activator 2A)
- TXLNG (taxilin gamma)
- CBY2 (chibby family member 2)
- SCN4B (sodium voltage-gated channel beta subunit 4)
- UGT2B17 (UDP glucuronosyltransferase family 2 member B17)
- WDR13 (WD repeat domain 13)
- LTBP3 (latent transforming growth factor beta binding protein 3)
- CLEC4M (C-type lectin domain family 4 member M)
- FATE1 (fetal and adult testis expressed 1)
- GPX5 (glutathione peroxidase 5)
- PDXK (pyridoxal kinase)
- STPG2 (sperm tail PG-rich repeat containing 2)
- KREMEN2 (kringle containing transmembrane protein 2)
- H2BW2 (H2B.W histone 2)
- KATNAL2 (katanin catalytic subunit A1 like 2)
- CEACAM7 (CEA cell adhesion molecule 7)

Set: LINC02430
